Organism: Homo sapiens
Source: DSigDB
Evidence: ChEMBL activity

Targets (4):
- CYP1A2 (cytochrome P450 family 1 subfamily A member 2)
- CYP2C19 (cytochrome P450 family 2 subfamily C member 19)
- CYP2C9 (cytochrome P450 family 2 subfamily C member 9)
- CYP3A4 (cytochrome P450 family 3 subfamily A member 4)

Compound: homatropine methylbromide
